GO term: commissural neuron differentiation in spinal cord
Species: Danio rerio
Database: Gene Ontology annotations
Description: The process in which neuroepithelial cells in the ventral neural tube acquire specialized structural and/or functional features of commissural neurons. Commissural neurons in both vertebrates and invertebrates transfer information from one side of their bodies to the other through the midline. Differentiation includes the processes involved in commitment of a cell to a specific fate.
Identifier: GO:0021528
Parent terms: is a cell differentiation in spinal cord; is a central nervous system neuron differentiation
Aspect: biological process
Evidence codes: IBA biological aspect of ancestor; IEA electronic annotation; ISS sequence or structural similarity

Genes annotated directly (2):
- draxina (dorsal inhibitory axon guidance protein a): involved in, ISS; IBA; IEA
- draxinb (dorsal inhibitory axon guidance protein b): involved in, IBA
